Transcription factor: tbx-7 (Putative T-box protein 7)
Species: Caenorhabditis elegans
Database: TFLink, small- and large-scale evidence

Targets (72):
spd-5 mrps-28 ska-1 prp-19 lig-4 pak-2 nrde-2 cwc-15 mrpl-18 vps-20 pinn-1 idhg-1 thoc-5 duo-3 sup-35 cav-2 rict-1 mog-3 cnk-1 hsp-90 eel-1 cpsf-1 coa-3 cest-5.1 smu-2
dhs-1 pph-4.1 hda-11 adm-4 dhhc-4 akap-17A sas-4 npp-6 sws-1 rae-1 lmtr-3 gfm-1 pptr-2 atx-2 tufm-2 exos-9 exoc-7 emb-1 pfd-5 ldp-1 set-2 spe-48 rab-7 mlcd-1 exos-8
atad-3 atp-5 sre-23 mrps-35 copz-1 cyn-10 mrt-2 chaf-2 bmy-1 rpl-37A mtcu-2 ekl-6 mex-1 ttll-4 ahsa-1 ced-5 rps-24 bag-1 mppb-1 mys-1 cyn-4 rpl-3
